Organism: Arabidopsis thaliana
Source: Gene Ontology annotations
Aspect: molecular function
Evidence codes: IBA biological aspect of ancestor; IDA direct assay; IMP mutant phenotype

Genes annotated directly (1):
- AT4G16800 (ATP-dependent caseinolytic (Clp) protease/crotonase family protein): enables, IDA PMID:29742810; IMP PMID:29742810; IBA

GO term: methylglutaconyl-CoA hydratase activity
Catalysis of the reaction: (S)-3-hydroxy-3-methylglutaryl-CoA = trans-3-methylglutaconyl-CoA + H2O.
Identifier: GO:0004490
Parent terms: is a hydro-lyase activity
